Organism: Homo sapiens
Source: Harmonizome dataset GeneRIF Biological Term Annotations
Set type: biological term
Association: gene-biological term associations from literature-supported statements describing functions of genes
Measurement: association by literature curation

Genes (9):
- CYB5A (cytochrome b5 type A)
- CYB5B (cytochrome b5 type B)
- CYP17A1 (cytochrome P450 family 17 subfamily A member 1)
- CYP19A1 (cytochrome P450 family 19 subfamily A member 1)
- MAPK14 (mitogen-activated protein kinase 14)
- PLPP1 (phospholipid phosphatase 1)
- POR (cytochrome p450 oxidoreductase)
- ROCK1 (Rho associated coiled-coil containing protein kinase 1)
- SET (SET nuclear proto-oncogene)

Gene set: p450c17
